GO term: ceramide floppase activity
Species: Sus scrofa
Database: Gene Ontology annotations
Description: Catalysis of the movement of ceramide from the cytosolic to the exoplasmic leaflet of a membrane, using energy from the hydrolysis of ATP.
Identifier: GO:0099038
Synonyms: ceramide floppase activity (cytosolic to exoplasmic leaflet)
Parent terms: is a sphingolipid floppase activity
Aspect: molecular function
Evidence codes: IEA electronic annotation

Genes annotated directly (1):
- ABCA2 (ATP binding cassette subfamily A member 2): enables, IEA
